Organism: Candidozyma auris
Source: Gene Ontology annotations
Aspect: molecular function
Evidence codes: IEA electronic annotation

Genes annotated directly (1):
- B9J08_003239: enables, IEA

GO term: proteasome binding
Binding to a proteasome, a large multisubunit protein complex that catalyzes protein degradation.
Identifier: GO:0070628
Parent terms: is a protein-containing complex binding
